# nickel cation transport

Organism: Escherichia coli K-12
Source: Gene Ontology annotations
Aspect: biological process
Evidence codes: IEA electronic annotation; ISS sequence or structural similarity

The directed movement of nickel (Ni) cations into, out of or within a cell, or between cells, by means of some agent such as a transporter or pore.

Genes annotated directly (4):
- nikA (Ni(2(+)) ABC transporter periplasmic binding protein): involved in, IEA; ISS PMID:7934931
- nikB (Ni(2(+)) ABC transporter membrane subunit NikB): involved in, IEA
- nikD (Ni(2(+)) ABC transporter ATP binding subunit NikD): involved in, IEA
- nikE (Ni(2(+)) ABC transporter ATP binding subunit NikE): involved in, IEA

Further genes annotated to more specific terms (3):
- rcnA (Ni(2(+))/Co(2(+)) exporter)
- nikC (Ni(2(+)) ABC transporter membrane subunit NikC)
- corA (Ni(2(+))/Co(2(+))/Mg(2(+)) transporter)

Identifier: GO:0015675
Parent terms: is a transition metal ion transport
Child terms with annotated genes: nickel cation transmembrane transport (7)
